Organism: Mus musculus
Source: TFLink, small- and large-scale evidence (part 3 of 4)

Targets, continued:
Mlh1, Mlh3, Mlip, Mlkl, Mllt1, Mllt10, Mllt11, Mllt3, Mllt6, Mlph, Mlst8, Mlx, Mlxip, Mlxipl, Mlycd, Mmaa, Mmab, Mmachc, Mmadhc, Mmd, Mme, Mmgt1, Mmgt2, Mmp11, Mmp12,
Mmp14, Mmp15, Mmp16, Mmp17, Mmp19, Mmp2, Mmp21, Mmp23, Mmp9, Mmrn2, Mms19, Mms22l, Mmut, Mnat1, Mnd1, Mnmip1, Mns1, Mnt, Moap1, Mob1a, Mob1b, Mob2, Mob3a, Mob3b, Mob3c,
Mob4, Mocos, Mocs1, Mocs2, Mocs3, Mogat1, Mogs, Mok, Mon1a, Mon1b, Mon2, Morc2a, Morc3, Morc4, Morf4l1, Morf4l2, Morn1, Morn2, Morn4, Morn5, Mosmo, Mospd1, Mospd2, Mospd3, Mov10,
Moxd2, Mpc1, Mpc2, Mpdu1, Mpdz, Mpeg1, Mpg, Mphosph10, Mphosph6, Mphosph8, Mphosph9, Mpi, Mplkip, Mpnd, Mpp2, Mpp3, Mpp4, Mpp7, Mppe1, Mpped2, Mprip, Mpst, Mpv17, Mpv17l, Mpv17l2,
Mpz, Mpzl1, Mpzl2, Mpzl3, Mr1, Mrap, Mrap2, Mrc1, Mrc2, Mre11a, Mreg, Mrfap1, Mrgbp, Mrgpra3, Mrgprf, Mrgprx2, Mri1, Mrln, Mrm1, Mrm2, Mrm3, Mrnip, Mro, Mroh1, Mroh2a,
Mroh4, Mroh7, Mroh8, Mrpl1, Mrpl10, Mrpl11, Mrpl12, Mrpl13, Mrpl14, Mrpl15, Mrpl16, Mrpl17, Mrpl18, Mrpl19, Mrpl2, Mrpl20, Mrpl21, Mrpl23, Mrpl24, Mrpl27, Mrpl28, Mrpl3, Mrpl30, Mrpl32, Mrpl33,
Mrpl34, Mrpl35, Mrpl36, Mrpl37, Mrpl38, Mrpl39, Mrpl4, Mrpl41, Mrpl42, Mrpl43, Mrpl44, Mrpl45, Mrpl46, Mrpl47, Mrpl48, Mrpl49, Mrpl50, Mrpl51, Mrpl52, Mrpl53, Mrpl54, Mrpl55, Mrpl57, Mrpl58, Mrpl9,
Mrps10, Mrps11, Mrps12, Mrps14, Mrps15, Mrps16, Mrps17, Mrps18a, Mrps18c, Mrps2, Mrps21, Mrps22, Mrps24, Mrps25, Mrps27, Mrps28, Mrps30, Mrps31, Mrps33, Mrps34, Mrps5, Mrps6, Mrps7, Mrps9, Mrrf,
Mrs2, Mrtfa, Mrtfb, Mrto4, Ms4a15, Ms4a4a, Ms4a4b, Ms4a4c, Ms4a6b, Msantd2, Msantd3, Msh2, Msh3, Msh4, Msh5, Msh6, Msi1, Msl1, Msl2, Msl3, Msl3l2, Msmo1, Msrb1, Msrb2, Msrb3,
Mst1, Mst1r, Msto1, Msx1, Msx2, Msx3, Mt-Cyb, Mt1, Mt2, Mt3, Mta2, Mta3, Mtarc1, Mtarc2, Mtbp, Mtch1, Mtch2, Mtcl1, Mtcl3, Mtco2, Mtcp1, Mtdh, Mterf1a, Mterf1b, Mterf2,
Mterf3, Mterf4, Mtf1, Mtf2, Mtfmt, Mtfp1, Mtfr1, Mtfr1l, Mtfr2, Mtg1, Mtg2, Mthfd1, Mthfd1l, Mthfd2, Mthfd2l, Mthfr, Mthfs, Mthfsd, Mthfsl, Mtif2, Mtif3, Mtln, Mtmr1, Mtmr10, Mtmr11,
Mtmr12, Mtmr14, Mtmr2, Mtmr3, Mtmr4, Mtmr6, Mtmr7, Mtmr9, Mtnap1, Mtnd1, Mtnd2, Mtnd3, Mtnd4, Mtnd4l, Mtnd5, Mtnd6, Mtnr1a, Mtnr1b, Mto1, Mtor, Mtpap, Mtpn, Mtr, Mtres1, Mtrex,
Mtrf1, Mtrf1l, Mtrr, Mtss1, Mtss2, Mttp, Mturn, Mtus1, Mtus2, Mtx1, Mtx2, Mtx3, Muc1, Muc2, Muc20, Muc5b, Mug1, Mul1, Mup11, Mup18, Mup2, Mup20, Mup21, Mup3, Mup6,
Mus81, Mutyh, Mvb12a, Mvb12b, Mvd, Mvk, Mvp, Mx2, Mxd1, Mxd3, Mxd4, Mxi1, Mxra8, Myadm, Myb, Mybbp1a, Mybl2, Mybpc1, Myc, Mycbp, Mycbp2, Mycl, Mycn, Myct1, Myd88,
Mydgf, Myef2, Myg1, Myh1, Myh10, Myh11, Myh14, Myh7b, Myh9, Myl10, Myl12a, Myl12b, Myl4, Myl6, Myl6b, Myl9, Mylip, Mylk, Mylk3, Mynn, Myo10, Myo15a, Myo15b, Myo18a, Myo19,
Myo1b, Myo1c, Myo1d, Myo1e, Myo1h, Myo3b, Myo5a, Myo5b, Myo5c, Myo6, Myo7a, Myo7b, Myo9a, Myo9b, Myocd, Myof, Myom3, Myorg, Myoz2, Mypop, Myrf, Myrip, Mysm1, Myt1, Myt1l,
Myzap, Mzf1, Mzt1, Mzt2, N4bp1, N4bp2, N4bp2l2, N4bp3, Naa12, Naa15, Naa16, Naa20, Naa25, Naa30, Naa35, Naa38, Naa40, Naa50, Naa60, Naa80, Naaa, Nab1, Nab2, Nabp1, Nabp2,
Nacc1, Nacc2, Nadk, Nadk2, Nadsyn1, Nae1, Naf1, Naga, Nagk, Naglu, Nagpa, Naif1, Nalf1, Nampt, Nanog, Nanos1, Nanp, Nans, Nap1l1, Nap1l3, Nap1l4, Napa, Napb, Napepld, Napg,
Naprt, Narf, Nars1, Nars2, Nasp, Nat10, Nat8f1, Nat8f2, Nat8f4, Nat8l, Nat9, Natd1, Nav1, Nav2, Nav3, Naxd, Naxe, Nbas, Nbdy, Nbea, Nbeal1, Nbeal2, Nbl1, Nbn, Nbr1,
Ncald, Ncam1, Ncam2, Ncapd2, Ncapg, Ncapg2, Ncaph, Ncaph2, Ncbp1, Ncbp2, Ncbp2as2, Ncbp3, Ncdn, Nceh1, Ncf1, Nck1, Nck2, Nckap1, Nckap5, Nckap5l, Nckipsd, Ncln, Ncmap, Ncoa1, Ncoa2,
Ncoa4, Ncoa5, Ncoa6, Ncor2, Ncs1, Ncstn, Ndc1, Ndc80, Nde1, Ndel1, Ndfip1, Ndfip2, Ndnf, Ndor1, Ndrg1, Ndrg2, Ndrg3, Ndrg4, Ndst2, Ndufa1, Ndufa10, Ndufa11, Ndufa12, Ndufa13, Ndufa2,
Ndufa3, Ndufa5, Ndufa6, Ndufa7, Ndufa8, Ndufa9, Ndufab1, Ndufaf1, Ndufaf2, Ndufaf3, Ndufaf4, Ndufaf5, Ndufaf6, Ndufaf7, Ndufaf8, Ndufb10, Ndufb2, Ndufb3, Ndufb4, Ndufb5, Ndufb6, Ndufb7, Ndufb8, Ndufb9, Ndufc1,
Ndufc2, Ndufs1, Ndufs2, Ndufs3, Ndufs4, Ndufs5, Ndufs6, Ndufs7, Ndufs8, Ndufv1, Ndufv2, Ndufv3, Neb, Nebl, Necab1, Necab2, Necap1, Necap2, Nectin1, Nectin2, Nectin3, Nectin4, Nedd1, Nedd4, Nedd4l,
Nedd8, Nedd9, Nefm, Negr1, Neil1, Neil2, Neil3, Nek1, Nek10, Nek11, Nek2, Nek3, Nek4, Nek5, Nek7, Nek8, Nek9, Nelfa, Nelfb, Nelfcd, Nelfe, Nemf, Nemp1, Nemp2, Nes,
Net1, Neto1, Neu2, Neu3, Neurl1a, Neurl1b, Neurl2, Neurl3, Neurod1, Neurog3, Nexmif, Nexn, Nf1, Nf2, Nfat5, Nfatc2, Nfatc2ip, Nfatc3, Nfatc4, Nfe2l1, Nfe2l2, Nfe2l3, Nfia, Nfib, Nfic,
Nfil3, Nfix, Nfkb1, Nfkb2, Nfkbia, Nfkbib, Nfkbid, Nfkbie, Nfkbil1, Nfkbiz, Nfrkb, Nfs1, Nfu1, Nfx1, Nfxl1, Nfya, Nfyb, Nfyc, Ngb, Ngdn, Ngef, Ngly1, Ngrn, Nhej1, Nherf1,
Nhlrc1, Nhlrc3, Nhp2, Nhs, Nhsl1, Nhsl2, Niban1, Niban2, Niban3, Nicn1, Nicol1, Nid2, Nif3l1, Nifk, Nim1k, Nin, Ninj1, Ninj2, Ninl, Nip7, Nipa2, Nipal1, Nipal2, Nipal3, Nipbl,
Nipsnap1, Nipsnap2, Nipsnap3b, Nisch, Nit1, Nit2, Nkain1, Nkain2, Nkain3, Nkain4, Nkap, Nkapd1, Nkapl, Nkd1, Nkd2, Nkiras1, Nkiras2, Nkrf, Nktr, Nkx2-1, Nkx2-2, Nkx6-1, Nkx6-2, Nle1, Nlgn1,
Nlgn2, Nlk, Nln, Nlrc4, Nlrc5, Nlrp12, Nlrx1, Nmb, Nmbr, Nmd3, Nme1, Nme2, Nme3, Nme4, Nme5, Nme6, Nme7, Nme8, Nmi, Nmnat1, Nmnat2, Nmnat3, Nmral1, Nmrk1, Nmrk2,
Nmt1, Nmt2, Nnat, Nnmt, Nnt, Noa1, Noazfp, Nob1, Noc2l, Noc3l, Noc4l, Noct, Nod1, Nod2, Nol10, Nol11, Nol12, Nol3, Nol4, Nol4l, Nol6, Nol7, Nol8, Nol9, Nolc1,
Nom1, Nomo1, Nono, Nop10, Nop14, Nop16, Nop2, Nop53, Nop56, Nop58, Nop9, Nopchap1, Nos1, Nos1ap, Nosip, Notch1, Notch4, Notum, Nova1, Nova2, Nox3, Noxa1, Noxo1, Noxred1, Npas2,
Npat, Npb, Npc1, Npc2, Npcd, Npdc1, Npepl1, Npepps, Npffr1, Nphp1, Nphp3, Nphp4, Nphs1, Npl, Nploc4, Npm1, Npm3, Npnt, Nppc, Npr1, Nprl2, Nprl3, Nptn, Nptx2, Npw,
Npy, Npy1r, Npy4r, Nqo1, Nqo2, Nr0b1, Nr0b2, Nr1d1, Nr1d2, Nr1h2, Nr1h3, Nr1h4, Nr1i2, Nr1i3, Nr2c1, Nr2c2, Nr2c2ap, Nr2e3, Nr2f2, Nr2f6, Nr3c2, Nr4a1, Nr4a2, Nr4a3, Nr5a1,
Nr5a2, Nr6a1, Nradd, Nrarp, Nras, Nrbf2, Nrbp1, Nrbp2, Nrdc, Nrde2, Nrep, Nrf1, Nrg2, Nrg4, Nrgn, Nrip1, Nrk, Nrn1, Nrn1l, Nrp1, Nrp2, Nrros, Nrtn, Nrxn1, Nrxn2,
Nrxn3, Nsa2, Nsd1, Nsd2, Nsd3, Nsdhl, Nsf, Nsfl1c, Nsg2, Nsl1, Nsmaf, Nsmce1, Nsmce2, Nsmce3, Nsmce4a, Nsmf, Nsrp1, Nsun2, Nsun3, Nsun4, Nsun5, Nsun6, Nt5c, Nt5c2, Nt5c3,
Nt5c3b, Nt5dc1, Nt5dc3, Nt5e, Nt5m, Ntan1, Ntaq1, Nthl1, Ntm, Ntmt1, Ntn1, Ntn3, Ntn4, Ntn5, Ntng1, Ntpcr, Ntrk1, Ntrk2, Ntrk3, Nuak1, Nuak2, Nub1, Nubp1, Nubp2, Nubpl,
Nucb1, Nucb2, Nucks1, Nucleolin, Nudc, Nudcd1, Nudcd2, Nudcd3, Nudt1, Nudt12, Nudt13, Nudt14, Nudt16, Nudt16l1, Nudt17, Nudt18, Nudt19, Nudt2, Nudt21, Nudt22, Nudt5, Nudt6, Nudt7, Nudt8, Nudt9,
Nuf2, Nufip1, Nufip2, Nuggc, Numa1, Numb, Numbl, Nup107, Nup133, Nup153, Nup155, Nup188, Nup205, Nup210, Nup210l, Nup214, Nup35, Nup37, Nup42, Nup43, Nup50, Nup54, Nup58, Nup85, Nup93,
Nupr1, Nupr2, Nus1, Nusap1, Nvl, Nwd1, Nwd2, Nxf1, Nxn, Nxpe3, Nxph1, Nxt1, Nxt2, Nyap1, Nyap2, Nynrin, Oaf, Oard1, Oas1a, Oas1b, Oas1c, Oas1g, Oas2, Oas3, Oasl1,
Oasl2, Oat, Oaz1, Oaz2, Oaz3, Obi1, Obsl1, Oca2, Ocel1, Ociad1, Ociad2, Ocln, Ocrl, Ocstamp, Odad1, Odad2, Odad3, Odad4, Odaph, Odc1, Odf2, Odf2l, Odr4, Ofd1, Oga,
Ogdh, Ogdhl, Ogfod1, Ogfod2, Ogfod3, Ogfr, Ogfrl1, Ogg1, Ogt, Oip5, Oit3, Ola1, Olfm2, Olfm3, Olfml1, Olfml2b, Olig1, Olig2, Oma1, Omd, Omg, Omp, Onecut1, Opa1, Opa3,
Oplah, Opn1sw, Opn3, Optc, Optn, Or10d1, Or10s1, Or11g25, Or12k7, Or13a26, Or13j1, Or1e19, Or2b28, Or2d4, Or2t47, Or4a70, Or4c10, Or4c106, Or4c12, Or4c3d, Or4f52, Or4p19, Or4x6, Or51h5, Or52r1c,
Or5b106, Or5g26, Or5p51, Or5p62, Or5p78, Or5t15, Or5t18, Or6c38, Or6c68, Or6p1, Or6z6, Or8b54, Or8h7, Or8h8, Or8k20, Or8k40, Or8u8, Or9g20, Or9m1b, Orai1, Orai2, Orai3, Orc1, Orc2, Orc3,
Orc4, Orc5, Orc6, Orm3, Ormdl1, Ormdl2, Ormdl3, Os9, Osbp, Osbp2, Osbpl10, Osbpl11, Osbpl1a, Osbpl2, Osbpl3, Osbpl5, Osbpl6, Osbpl7, Osbpl8, Osbpl9, Oser1, Osgep, Osgepl1, Osgin1, Osgin2,
Osmr, Osr2, Ost4, Ostc, Ostf1, Ostm1, Otoa, Otop2, Otop3, Otub1, Otub2, Otud1, Otud3, Otud4, Otud5, Otud6b, Otud7a, Otud7b, Otulin, Otulinl, Otx1, Otx2, Ovca2, Ovol1, Ovol2,
Oxa1l, Oxct1, Oxld1, Oxnad1, Oxr1, Oxsm, Oxsr1, P2rx2, P2rx3, P2rx4, P2rx6, P2rx7, P2ry14, P2ry2, P2ry4, P2ry6, P3h1, P3h3, P3h4, P4ha1, P4ha2, P4ha3, P4hb, P4htm, Pa2g4,
Pabir1, Pabir2, Pabpc1, Pabpc1l, Pabpc4, Pabpc4l, Pabpn1, Pacc1, Pacrg, Pacrgl, Pacs1, Pacs2, Pacsin2, Pacsin3, Paf1, Pafah1b1, Pafah1b2, Pafah1b3, Pafah2, Pag1, Pagr1a, Pagr1b, Pah, Paics, Paip1,
Paip2, Paip2b, Pak1, Pak1ip1, Pak2, Pak4, Pak6, Pakap, Palb2, Pald1, Palld, Palm3, Palmd, Pals1, Pals2, Pam, Pam16, Pamr1, Pan2, Pan3, Pank1, Pank2, Pank3, Pank4, Panx1,
Panx2, Paox, Papola, Papolg, Pappa, Papss1, Paqr3, Paqr5, Paqr6, Paqr7, Paqr8, Pard3, Pard3b, Pard6a, Pard6b, Parg, Park7, Parl, Parm1, Parn, Parp10, Parp11, Parp12, Parp14, Parp2,
Parp3, Parp4, Parp6, Parp8, Parp9, Parpbp, Pars2, Parvb, Parvg, Pask, Pate2, Patj, Patl1, Patl2, Patz1, Pax2, Pax5, Pax6, Pax9, Paxbp1, Paxip1, Paxx, Pbdc1, Pbk, Pbld1,
Pbld2, Pbrm1, Pbx1, Pbx3, Pbx4, Pbxip1, Pcbd1, Pcbd2, Pcbp1, Pcbp2, Pcbp3, Pcbp4, Pcca, Pccb, Pcdh1, Pcdh10, Pcdh12, Pcdh15, Pcdh17, Pcdh18, Pcdh19, Pcdh7, Pcdh9, Pcdha1, Pcdha10,
Pcdhb13, Pcdhb17, Pcdhb8, Pcdhb9, Pcdhga1, Pcdhga2, Pcdhga3, Pcdhgb1, Pcdhgb2, Pcdhgb6, Pcdhgc3, Pcdhgc4, Pced1a, Pced1b, Pcf11, Pcgf1, Pcgf2, Pcgf3, Pcgf5, Pcgf6, Pcid2, Pcif1, Pck1, Pck2, Pclaf,
Pclo, Pcm1, Pcmt1, Pcmtd1, Pcmtd2, Pcna, Pcnp, Pcnt, Pcnx2, Pcnx4, Pcolce, Pcp4, Pcp4l1, Pcsk1, Pcsk1n, Pcsk4, Pcsk5, Pcsk6, Pcsk7, Pcsk9, Pctp, Pcx, Pcyox1, Pcyox1l, Pcyt1a,
Pcyt1b, Pcyt2, Pdap1, Pdcd10, Pdcd11, Pdcd2, Pdcd2l, Pdcd4, Pdcd5, Pdcd6, Pdcd6ip, Pdcd7, Pdcl, Pdcl3, Pde10a, Pde12, Pde1a, Pde1c, Pde4b, Pde4c, Pde4d, Pde4dip, Pde5a, Pde6c, Pde6d,
Pde6h, Pde7a, Pde7b, Pde8a, Pde8b, Pde9a, Pdf, Pdgfa, Pdgfb, Pdgfc, Pdgfd, Pdgfra, Pdgfrb, Pdgfrl, Pdha1, Pdhb, Pdhx, Pdia3, Pdia4, Pdia5, Pdia6, Pdik1l, Pdk1, Pdk2, Pdk3,
Pdk4, Pdlim1, Pdlim2, Pdlim3, Pdlim4, Pdlim5, Pdlim7, Pdp1, Pdp2, Pdpk1, Pdpn, Pdpr, Pdrg1, Pds5a, Pds5b, Pdss1, Pdss2, Pdx1, Pdxdc1, Pdxk, Pdxp, Pdzd11, Pdzd2, Pdzd7, Pdzd8,
Pdzk1, Pdzk1ip1, Pdzrn3, Pdzrn4, Pea15a, Peak1, Pear1, Pebp1, Pebp4, Pecam1, Pecr, Peds1, Pef1, Peg3, Peli1, Peli2, Peli3, Pelo, Pelp1, Pemt, Penk, Pepd, Pepf, Per1, Per2,
Per3, Perp, Pes1, Pet100, Pet117, Pex1, Pex10, Pex11a, Pex11b, Pex11g, Pex12, Pex13, Pex14, Pex16, Pex19, Pex26, Pex3, Pex5, Pex5l, Pex6, Pex7, Pfas, Pfdn1, Pfdn2, Pfdn4,
Pfdn5, Pfdn6, Pfkfb1, Pfkfb2, Pfkfb3, Pfkfb4, Pfkl, Pfkm, Pfkp, Pfn1, Pfn2, Pfn4, Pgam1, Pgam2, Pgam5, Pgap1, Pgap2, Pgap3, Pgap4, Pgap6, Pgbd1, Pgbd5, Pgf, Pgghg, Pggt1b,
Pgls, Pglyrp1, Pglyrp2, Pgm1, Pgm2, Pgm2l1, Pgm3, Pgp, Pgpep1, Pgpep1l, Pgr, Pgrmc1, Pgrmc2, Pgs1, Phactr1, Phactr2, Phactr4, Phax, Phb1, Phb2, Phc2, Phc3, Pheta1, Pheta2, Phf1,
Phf10, Phf11, Phf11b, Phf12, Phf13, Phf14, Phf19, Phf20, Phf20l1, Phf21a, Phf21b, Phf23, Phf3, Phf5a, Phf6, Phf7, Phf8, Phgdh, Phgr1, Phip, Phkb, Phkg2, Phlda1, Phlda2, Phlda3,
Phldb1, Phldb2, Phldb3, Phlpp1, Phlpp2, Phospho1, Phospho2, Phox2b, Phpt1, Phrf1, Phtf2, Phyh, Phyhd1, Phyhipl, Phykpl, Pi4k2a, Pi4ka, Pi4kb, Pias1, Pias2, Pias3, Pias4, Pibf1, Picalm, Pick1,
Pid1, Pidd1, Pierce2, Piezo1, Piezo2, Pif1, Piga, Pigb, Pigc, Pigf, Pigg, Pigk, Pigl, Pigm, Pign, Pigo, Pigp, Pigq, Pigr, Pigt, Pigu, Pigv, Pigw, Pigx, Pigyl,
Pigz, Pih1d1, Pih1d2, Pik3ap1, Pik3c2a, Pik3c2g, Pik3c3, Pik3ca, Pik3cb, Pik3cg, Pik3ip1, Pik3r1, Pik3r2, Pik3r3, Pik3r4, Pikfyve, Pim2, Pim3, Pimreg, Pin1, Pin4, Pink1, Pinlyp, Pinx1, Pip4k2a,
Pip4k2b, Pip4k2c, Pip4p1, Pip4p2, Pip5k1a, Pip5k1b, Pip5k1c, Pip5kl1, Pipox, Pir, Pisd, Pithd1, Pitpna, Pitpnb, Pitpnc1, Pitpnm2, Pitpnm3, Pitrm1, Pitx2, Pitx3, Piwil4, Pja1, Pja2, Pjvk, Pkd1,
Pkd2, Pkd2l2, Pkdcc, Pkdrej, Pkhd1, Pkia, Pkib, Pkig, Pklr, Pkm, Pkn1, Pkn2, Pkn3, Pknox1, Pknox2, Pkp2, Pkp4, Pla1a, Pla2g12a, Pla2g12b, Pla2g15, Pla2g1b, Pla2g2c, Pla2g4a, Pla2g6,
Pla2g7, Pla2r1, Plaa, Plaat3, Plac8, Plag1, Plagl1, Plagl2, Plat, Plau, Plaur, Plb1, Plbd2, Plcb1, Plcb3, Plcb4, Plcd1, Plcd3, Plcd4, Plce1, Plcg1, Plch1, Plch2, Plcl1, Plcl2,
Plcxd2, Plcxd3, Pld1, Pld2, Pld3, Pld5, Pld6, Plec, Plek, Plek2, Plekha1, Plekha2, Plekha3, Plekha4, Plekha5, Plekha6, Plekha7, Plekha8, Plekhb1, Plekhb2, Plekhd1, Plekhf1, Plekhf2, Plekhg1, Plekhg2,
Plekhg3, Plekhg5, Plekhg6, Plekhh1, Plekhh3, Plekhj1, Plekhm1, Plekhm2, Plekhm3, Plekho1, Plekho2, Plekhs1, Plet1, Plg, Plgrkt, Plin2, Plin3, Plin4, Plin5, Plk1, Plk2, Plk3, Plk4, Plod2, Plod3,
Plp2, Plpbp, Plpp1, Plpp2, Plpp3, Plpp5, Plpp6, Plpp7, Plppr2, Plppr3, Plrg1, Pls1, Pls3, Plscr1, Plscr1l1, Plscr2, Plscr3, Pltp, Plxna1, Plxna2, Plxna3, Plxnb1, Plxnd1, Pm20d2, Pmaip1,
Pmepa1, Pmf1, Pml, Pmm1, Pmm2, Pmp22, Pmpca, Pmpcb, Pms1, Pms2, Pmvk, Pnisr, Pnkd, Pnkp, Pnliprp1, Pnliprp2, Pnma1, Pnma5, Pnma8a, Pnma8b, Pnn, Pno1, Pnp, Pnpla2, Pnpla3,
Pnpla6, Pnpla7, Pnpla8, Pnpo, Pnpt1, Pnrc1, Pnrc2, Poc1a, Poc1b, Poc5, Podn, Podxl, Podxl2, Pofut1, Pofut2, Pofut4, Pogk, Poglut1, Poglut2, Pogz, Pola1, Pola2, Polb, Pold1, Pold2,
Pold3, Pold4, Poldip2, Poldip3, Pole, Pole2, Pole3, Pole4, Polg, Polg2, Polh, Poli, Polk, Poll, Polm, Poln, Polq, Polr1a, Polr1b, Polr1c, Polr1d, Polr1e, Polr1f, Polr1g, Polr2a,
Polr2b, Polr2c, Polr2d, Polr2e, Polr2f, Polr2g, Polr2i, Polr2j, Polr2k, Polr2m, Polr3a, Polr3b, Polr3c, Polr3d, Polr3e, Polr3f, Polr3g, Polr3gl, Polr3h, Polr3k, Polrmt, Pom121, Pomgnt1, Pomgnt2, Pomp,
Pomt1, Pomt2, Pon1, Pon2, Pon3, Pop1, Pop4, Pop5, Pop7, Popdc2, Popdc3, Por, Postn, Pot1a, Pot1b, Potefam1, Pou2af3, Pou2f1, Pou2f2, Pou6f1, Ppa1, Ppa2, Ppan, Ppara, Ppargc1a,
Ppargc1b, Ppat, Ppcdc, Ppcs, Ppdpf, Ppef2, Ppfia1, Ppfia2, Ppfia3, Ppfia4, Ppfibp1, Ppfibp2, Pphln1, Ppia, Ppib, Ppic, Ppid, Ppie, Ppif, Ppig, Ppih, Ppil1, Ppil2, Ppil3, Ppil4,
Ppil6, Ppip5k1, Ppip5k2, Ppl, Ppm1a, Ppm1b, Ppm1d, Ppm1f, Ppm1g, Ppm1h, Ppm1j, Ppm1k, Ppm1l, Ppm1m, Ppme1, Ppox, Ppp1cb, Ppp1cc, Ppp1r11, Ppp1r12a, Ppp1r12b, Ppp1r12c, Ppp1r13b, Ppp1r13l, Ppp1r14a,
Ppp1r14b, Ppp1r14bl, Ppp1r15a, Ppp1r15b, Ppp1r16a, Ppp1r18, Ppp1r1b, Ppp1r2, Ppp1r21, Ppp1r26, Ppp1r35, Ppp1r36, Ppp1r37, Ppp1r3b, Ppp1r3c, Ppp1r3d, Ppp1r3e, Ppp1r3f, Ppp1r42, Ppp1r7, Ppp1r8, Ppp1r9a, Ppp1r9b, Ppp2ca, Ppp2cb,
Ppp2r1a, Ppp2r1b, Ppp2r2a, Ppp2r2b, Ppp2r2d, Ppp2r3a, Ppp2r3d, Ppp2r5a, Ppp2r5b, Ppp2r5c, Ppp2r5d, Ppp2r5e, Ppp3ca, Ppp3cb, Ppp3cc, Ppp3r1, Ppp4c, Ppp4r1, Ppp4r2, Ppp4r3a, Ppp4r3b, Ppp4r4, Ppp5c, Ppp6c, Ppp6r1,
Ppp6r3, Pprc1, Ppt1, Ppt2, Pptc7, Ppwd1, Pqbp1, Pradc1, Praf2, Prag1, Prame62, Pramel12, Pramel7, Prc1, Prcc, Prcd, Prcp, Prdm1, Prdm10, Prdm11, Prdm15, Prdm16, Prdm2, Prdm4, Prdm5,
Prdm6, Prdm9, Prdx1, Prdx2, Prdx3, Prdx5, Prdx6, Preb, Prelid1, Prelid2, Prelid3b, Prelp, Prep, Prepl, Prex1, Prex2, Prg4, Prickle1, Prickle2, Prickle3, Prickle4, Prim1, Prim2, Prima1, Primpol,
Prkaa1, Prkaa2, Prkab1, Prkab2, Prkaca, Prkacb, Prkag1, Prkag2, Prkag3, Prkar1a, Prkar1b, Prkar2a, Prkar2b, Prkca, Prkcb, Prkcd, Prkce, Prkch, Prkci, Prkcq, Prkcsh, Prkcz, Prkd1, Prkd2, Prkd3,
Prkdc, Prkg1, Prkn, Prkra, Prkrip1, Prkx, Prl2a1, Prl7d1, Prlr, Prmt2, Prmt3, Prmt5, Prmt6, Prmt7, Prmt9, Prn, Prnp, Prob1, Proc, Proca1, Procr, Prodh, Prodh2, Prok1, Prokr2,
Prom1, Prom2, Prorp, Prorsd1, Pros1, Proser1, Proser3, Prox1, Proz, Prpf18, Prpf19, Prpf3, Prpf31, Prpf38a, Prpf38b, Prpf39, Prpf4, Prpf40a, Prpf40b, Prpf4b, Prpf6, Prpf8, Prps1, Prps1l3, Prpsap1,
Prpsap2, Prr11, Prr12, Prr13, Prr14, Prr14l, Prr15, Prr15l, Prr18, Prr19, Prr29, Prr36, Prr5, Prr5l, Prr7, Prrc1, Prrc2a, Prrc2b, Prrc2c, Prrg1, Prrg2, Prrg3, Prrg4, Prrt3, Prrx1,
Prrx2, Prss12, Prss16, Prss23, Prss3, Prss36, Prss37, Prss3b, Prss41, Prss43, Prss53, Prss55, Prss56, Prss57, Prss8, Prtg, Prtn3, Prune1, Prxl2a, Prxl2b, Psap, Psapl1, Psat1, Psd3, Psd4,
Psen1, Psen2, Psenen, Psip1, Pskh1, Psma1, Psma2, Psma3, Psma4, Psma5, Psma6, Psma7, Psmb1, Psmb2, Psmb3, Psmb4, Psmb5, Psmb6, Psmb7, Psmc1, Psmc2, Psmc3, Psmc3ip, Psmc4, Psmc5,
Psmc6, Psmd1, Psmd11, Psmd12, Psmd13, Psmd2, Psmd3, Psmd4, Psmd5, Psmd6, Psmd7, Psmd8, Psmd9, Psme1, Psme2, Psme3, Psme3ip1, Psme4, Psmf1, Psmg3, Psmg4, Pspc1, Psph, Pstk, Pstpip1,
Ptbp1, Ptbp2, Ptbp3, Ptcd1, Ptcd2, Ptcd3, Ptch1, Ptch2, Ptdss1, Ptdss2, Pten, Ptf1a, Ptgdr2, Ptger1, Ptger2, Ptger3, Ptger4, Ptges, Ptges2, Ptges3, Ptges3l, Ptgfr, Ptgfrn, Ptgis, Ptgr2,
Ptgr3, Ptgs1, Ptgs2, Pth1r, Pth2r, Ptk2, Ptk2b, Ptk7, Ptma, Ptms, Ptn, Ptov1, Ptp4a1, Ptp4a3, Ptpa, Ptpdc1, Ptpn1, Ptpn11, Ptpn12, Ptpn13, Ptpn14, Ptpn18, Ptpn2, Ptpn21, Ptpn23,
Ptpn3, Ptpn4, Ptpn6, Ptpn9, Ptpra, Ptprd, Ptprg, Ptprh, Ptprj, Ptprk, Ptprm, Ptprn2, Ptpro, Ptprq, Ptprr, Ptprs, Ptprt, Ptpru, Ptprz1, Ptrh1, Ptrh2, Ptrhd1, Pts, Pttg1, Pttg1ip,
Puf60, Pum2, Pum3, Pura, Purb, Purg, Pus1, Pus10, Pus3, Pus7, Pus7l, Pusl1, Pvalb, Pvr, Pwp1, Pwp2, Pwwp2a, Pwwp3a, Pwwp3b, Pxdc1, Pxdn, Pxk, Pxmp2, Pxmp4, Pxn,
Pxylp1, Pycr1, Pycr2, Pygl, Pygm, Pygo2, Pym1, Pyroxd1, Pyurf, Pyy, Pzp2, Qars1, Qdpr, Qki, Qng1, Qpctl, Qrich1, Qrsl1, Qser1, Qsox1, Qsox2, Qtgal, Qtman, Qtrt1, Qtrt2,
R3hcc1, R3hcc1l, R3hdm1, R3hdm2, R3hdm4, R3hdml, Rab10, Rab11a, Rab11fip1, Rab11fip2, Rab11fip3, Rab11fip4, Rab11fip5, Rab12, Rab13, Rab14, Rab15, Rab17, Rab18, Rab1a, Rab1b, Rab20, Rab21, Rab22a, Rab23,
Rab24, Rab25, Rab26, Rab27a, Rab27b, Rab28, Rab29, Rab2a, Rab2b, Rab30, Rab31, Rab32, Rab33b, Rab34, Rab35, Rab36, Rab37, Rab39a, Rab39b, Rab3a, Rab3b, Rab3c, Rab3d, Rab3gap1, Rab3gap2,
Rab3il1, Rab3ip, Rab40b, Rab40c, Rab43, Rab4a, Rab4b, Rab5a, Rab5b, Rab5c, Rab5if, Rab6a, Rab6b, Rab7, Rab7b, Rab8a, Rab8b, Rabac1, Rabep2, Rabgap1, Rabgap1l, Rabgef1, Rabggta, Rabggtb, Rabif,
Rabl2, Rabl3, Rabl6, Rac1, Racgap1, Rack1, Rad1, Rad17, Rad18, Rad21, Rad23a, Rad23b, Rad50, Rad51, Rad51ap1, Rad51ap2, Rad51b, Rad51c, Rad51d, Rad52, Rad54b, Rad54l, Rad54l2, Rad9b, Radil,
Radx, Rae1, Raet1d, Raet1e, Raf1, Rai1, Rai14, Rai2, Rala, Ralb, Ralbp1, Ralgapa1, Ralgapa2, Ralgapb, Ralgds, Ralgps1, Ralgps2, Raly, Ramac, Ramacl, Ramp1, Ramp2, Ramp3, Ran, Ranbp1,
Ranbp10, Ranbp17, Ranbp2, Ranbp3, Ranbp3l, Ranbp6, Ranbp9, Rangap1, Rangrf, Rap1a, Rap1b, Rap1gap, Rap1gap2, Rap1gds1, Rap2a, Rap2c, Rapgef1, Rapgef2, Rapgef3, Rapgef4, Rapgef6, Rapgefl1, Raph1, Rapsn, Rara,
Rarb, Rarg, Rars1, Rars2, Rasa1, Rasa2, Rasa3, Rasa4, Rasal2, Rasal3, Rasd1, Rasd2, Rasef, Rasgef1b, Rasgef1c, Rasgrf1, Rasgrf2, Rasgrp2, Rasgrp3, Rasgrp4, Rasl10b, Rasl11a, Rasl11b, Rasl12, Rasl2-9,
Rassf1, Rassf10, Rassf2, Rassf3, Rassf4, Rassf5, Rassf6, Rassf7, Rassf8, Raver1, Raver2, Rb1, Rb1cc1, Rbak, Rbbp4, Rbbp5, Rbbp6, Rbbp7, Rbbp8, Rbbp8nl, Rbbp9, Rbck1, Rbfa, Rbfox2, Rbfox3,
Rbis, Rbks, Rbl1, Rbl2, Rbm10, Rbm11, Rbm12, Rbm12b1, Rbm12b2, Rbm14, Rbm15, Rbm15b, Rbm17, Rbm18, Rbm19, Rbm20, Rbm22, Rbm24, Rbm25, Rbm26, Rbm27, Rbm28, Rbm3, Rbm33, Rbm34,
Rbm38, Rbm39, Rbm4, Rbm41, Rbm42, Rbm43, Rbm45, Rbm46, Rbm47, Rbm48, Rbm4b, Rbm5, Rbm6, Rbm7, Rbm8a, Rbms1, Rbms3, Rbmx, Rbmx2, Rbmxl1, Rbp1, Rbp2, Rbp4, Rbp7, Rbpj,
Rbpjl, Rbpms, Rbpms2, Rbsn, Rc3h1, Rc3h2, Rcan1, Rcan2, Rcan3, Rcbtb1, Rcbtb2, Rcc1, Rcc1l, Rcc2, Rccd1, Rce1, Rchy1, Rcl1, Rcn1, Rcn2, Rcn3, Rcor2, Rcor3, Rcsd1, Rd3,
Rdh1, Rdh10, Rdh12, Rdh13, Rdh14, Rdh16, Rdh16f1, Rdh16f2, Rdh19, Rdh5, Rdh7, Rdh9, Rdm1, Rdx, Reck, Recql, Recql4, Recql5, Reep3, Reep4, Reep5, Reep6, Reg3g, Rela, Relb,
Relch, Rell1, Rell2, Reln, Relt, Rem1, Rem2, Renbp, Repin1, Reps1, Reps2, Rer1, Rere, Rerg, Rest, Retreg1, Retreg2, Retreg3, Retsat, Rev1, Rev3l, Rex1bd, Rexo1, Rexo2, Rexo4,
Rexo5, Rfc1, Rfc2, Rfc3, Rfc4, Rfc5, Rfesd, Rffl, Rfk, Rflnb, Rfng, Rft1, Rftn1, Rfwd3, Rfx1, Rfx2, Rfx3, Rfx4, Rfx5, Rfx6, Rfx7, Rfx8, Rfxank, Rfxap, Rgcc,
Rgl1, Rgl2, Rgl3, Rgma, Rgmb, Rgp1, Rgs11, Rgs16, Rgs17, Rgs19, Rgs2, Rgs20, Rgs21, Rgs22, Rgs3, Rgs6, Rgs8, Rgs9, Rgs9bp, Rgsl1, Rhbdd1, Rhbdd2, Rhbdd3, Rhbdf1, Rhbdf2,
Rhbdl1, Rhbdl2, Rhbdl3, Rhbg, Rhd, Rheb, Rhebl1, Rhno1, Rhoa, Rhob, Rhobtb1, Rhobtb2, Rhobtb3, Rhoc, Rhod, Rhof, Rhog, Rhoh, Rhoj, Rhoq, Rhot1, Rhot2, Rhou, Rhov, Rhox2h,
Rhpn1, Rhpn2, Ribc1, Ribc2, Ric1, Ric3, Ric8a, Ric8b, Rictor, Rida, Rif1, Rigi, Riiad1, Rilp, Rilpl1, Rilpl2, Rimbp2, Rimkla, Rims1, Rims2, Rims3, Rin1, Rin2, Rin3, Rint1,
Riok2, Riok3, Riox1, Riox2, Ripk1, Ripk2, Ripk4, Ripor1, Ripor2, Ripply1, Rit1, Rit2, Rita1, Rlf, Rlim, Rmc1, Rmdn1, Rmdn3, Rmi1, Rmi2, Rmnd1, Rmnd5a, Rmnd5b, Rmp64, Rnase2a,
Rnase4, Rnaseh1, Rnaseh2a, Rnaseh2b, Rnaseh2c, Rnasek, Rnasel, Rnd1, Rnd2, Rnd3, Rnf10, Rnf103, Rnf11, Rnf111, Rnf112, Rnf113a1, Rnf113a2, Rnf114, Rnf115, Rnf121, Rnf122, Rnf123, Rnf126, Rnf128, Rnf13,
Rnf130, Rnf135, Rnf138, Rnf138rt1, Rnf139, Rnf14, Rnf141, Rnf144b, Rnf145, Rnf146, Rnf149, Rnf150, Rnf151, Rnf152, Rnf166, Rnf167, Rnf169, Rnf170, Rnf181, Rnf182, Rnf185, Rnf186, Rnf187, Rnf19a, Rnf2,
Rnf20, Rnf207, Rnf208, Rnf213, Rnf214, Rnf215, Rnf216, Rnf217, Rnf220, Rnf227, Rnf24, Rnf25, Rnf26, Rnf31, Rnf32, Rnf34, Rnf38, Rnf39, Rnf4, Rnf40, Rnf41, Rnf44, Rnf6, Rnf7, Rnf8,
Rnft1, Rnft2, Rngtt, Rnh1, Rnls, Rnmt, Rnpc3, Rnpep, Rnpepl1, Rnps1, Ro60, Robo2, Robo3, Rock1, Rock2, Rogdi, Rom1, Romo1, Ropn1l, Ror1, Ror2, Rora, Rorb, Rorc, Rp1,
Rp2, Rp9, Rpa1, Rpa3, Rpain, Rpap1, Rpap2, Rpap3, Rpf1, Rpf2, Rpgr, Rpgrip1l, Rph3al, Rpia, Rpl10, Rpl10a, Rpl10l, Rpl11, Rpl12, Rpl13, Rpl13a, Rpl14, Rpl15, Rpl17, Rpl18,
Rpl18a, Rpl19, Rpl21, Rpl22, Rpl22l1, Rpl23, Rpl23a, Rpl24, Rpl26, Rpl27, Rpl27a, Rpl28, Rpl29, Rpl3, Rpl30, Rpl31, Rpl32, Rpl34, Rpl35, Rpl35a, Rpl36, Rpl36a, Rpl37, Rpl37a, Rpl38,
Rpl3l, Rpl4, Rpl41, Rpl5, Rpl6, Rpl7, Rpl7a, Rpl7l1, Rpl8, Rpl9, Rplp0, Rplp1, Rplp2, Rpn1, Rpn2, Rpp14, Rpp25l, Rpp30, Rpp38, Rprd1a, Rprd1b, Rprd2, Rprm, Rps11, Rps12,
Rps13, Rps14, Rps15, Rps15a, Rps16, Rps17, Rps18, Rps19, Rps19bp1, Rps2, Rps20, Rps21, Rps23, Rps24, Rps25, Rps26, Rps27, Rps27a, Rps27l, Rps29, Rps3, Rps3a1, Rps4x, Rps5, Rps6,
Rps6ka1, Rps6ka2, Rps6ka3, Rps6ka4, Rps6ka5, Rps6ka6, Rps6kb1, Rps6kb2, Rps6kc1, Rps7, Rps8, Rps9, Rpsa, Rptn, Rptor, Rpusd1, Rpusd2, Rpusd3, Rpusd4, Rraga, Rragc, Rragd, Rras, Rras2, Rrbp1,
Rreb1, Rrm1, Rrm2, Rrm2b, Rrn3, Rrp1, Rrp12, Rrp15, Rrp1b, Rrp36, Rrp7a, Rrp8, Rrp9, Rrs1, Rsad1, Rsad2, Rsbn1, Rsbn1l, Rsf1, Rsl1, Rsl1d1, Rsl24d1, Rsph14, Rsph3a, Rsph3b,
Rsph4a, Rsph9, Rspo1, Rspo3, Rspo4, Rspry1, Rsrc1, Rsrc2, Rsrp1, Rsu1, Rtca, Rtcb, Rtel1, Rtf1, Rtf2, Rtkn, Rtkn2, Rtl5, Rtl6, Rtl8b, Rtl9, Rtn1, Rtn2, Rtn3, Rtn4,
Rtn4ip1, Rtn4rl1, Rtn4rl2, Rtp3, Rtp4, Rtraf, Rubcn, Rufy1, Rufy3, Rufy4, Rundc1, Rundc3a, Runx1t1, Runx2, Rusc1, Rusc2, Rusf1, Ruvbl1, Ruvbl2, Rwdd1, Rwdd2a, Rwdd2b, Rwdd3, Rwdd4a, Rxfp1,
Rxfp2, Rxfp4, Rxra, Rxrb, Rxrg, Rxylt1, Rybp, Ryk, Ryr1, Ryr3, S100a10, S100a11, S100a14, S100a16, S100a3, S100a4, S100a6, S100b, S100g, S100pbp, S1pr3, S1pr5, Saa4, Saal1, Sac3d1,
Sack1b, Sack1d, Sack1e, Sack1g, Sack1h, Sacm1l, Sacs, Sae1, Safb, Safb2, Sall2, Sall3, Sall4, Samd1, Samd10, Samd12, Samd14, Samd4, Samd8, Samd9l, Samhd1, Samm50, Samsn1, Samtor, Sanbr,
Sap30, Sap30bp, Sap30l, Sapcd2, Sar1a, Sar1b, Saraf, Sardh, Sarm1, Sarnp, Sars1, Sars2, Sart1, Sart3, Sash1, Sass6, Sat1, Sat2, Satb1, Satb2, Sav1, Saxo2, Saxo6, Saysd1, Sbds,
Sbf1, Sbf2, Sbk1, Sbk2, Sbno1, Sbno2, Sbsn, Sc5d, Scaf1, Scaf11, Scaf4, Scaf8, Scai, Scamp2, Scamp3, Scamp4, Scamp5, Scand1, Scap, Scarb1, Scarb2, Sccpdh, Scd1, Scel, Scfd1,
Scfd2, Scg2, Scg3, Scg5, Scgb1b2, Schip1, Sclt1, Scly, Scmh1, Scml4, Scn1a, Scn1b, Scn2a, Scn2b, Scn3a, Scn3b, Scn4a, Scn5a, Scn7a, Scn8a, Scnm1, Scnn1a, Scnn1g, Sco1, Sco2,
Scoc, Scp2, Scpep1, Scrib, Scrn1, Scrn2, Scrn3, Sct, Scube1, Scube2, Scube3, Scx, Scyl1, Scyl2, Scyl3, Sdad1, Sdc1, Sdc2, Sdc3, Sdc4, Sdcbp, Sdccag8, Sde2, Sdf2, Sdf2l1,
Sdf4, Sdha, Sdhaf2, Sdhaf3, Sdhb, Sdhc, Sdhd, Sdk1, Sdr39u1, Sdr42e1, Sdr9c7, Sds, Sdsl, Sec11a, Sec11c, Sec13, Sec14l1, Sec14l2, Sec14l4, Sec14l5, Sec16a, Sec16b, Sec22a, Sec22b, Sec22c,
Sec23a, Sec23b, Sec23ip, Sec24a, Sec24b, Sec24c, Sec24d, Sec31a, Sec31b, Sec61a1, Sec61a2, Sec61b, Sec61g, Sec62, Sec63, Secisbp2, Secisbp2l, Sectm1b, Seh1l, Sel1l, Sel1l3, Selenbp1, Selenbp2, Selenof, Selenoh,
Selenoi, Selenok, Selenom, Selenoo, Selenop, Selenos, Selenot, Selenow, Sell, Selp, Selplg, Sem1, Sema3a, Sema3b, Sema3c, Sema3d, Sema3e, Sema3f, Sema3g, Sema4a, Sema4b, Sema4d, Sema4g, Sema5a, Sema5b,
Sema6a, Sema6b, Sema6c, Sema6d, Senp1, Senp2, Senp3, Senp5, Senp6, Senp7, Senp8, Sephs1, Sephs2, Sepsecs, Septin1, Septin10, Septin11, Septin12, Septin14, Septin2, Septin7, Septin8, Septin9, Serac1, Serbp1,
Serf2, Sergef, Serhl, Serinc1, Serinc3, Serinc4, Serinc5, Serp1, Serp2, Serpina10, Serpina11, Serpina1a, Serpina1b, Serpina1c, Serpina1d, Serpina1e, Serpina3a, Serpina3k, Serpina3m, Serpina3n, Serpina6, Serpina7, Serpinb6a, Serpinb6b, Serpinb7,
Serpinb9, Serpind1, Serpine1, Serpinf2, Serping1, Serpinh1, Serpini1, Sertad1, Sertad2, Sertad3, Sertad4, Sesn1, Sesn2, Sesn3, Sestd1, Set, Setbp1, Setd1a, Setd1b, Setd2, Setd3, Setd5, Setd6, Setd7, Setdb2,
Setmar, Setx, Sez6, Sez6l, Sez6l2, Sf1, Sf3a2, Sf3a3, Sf3b1, Sf3b2, Sf3b3, Sf3b4, Sf3b6, Sfi1, Sfmbt1, Sfmbt2, Sfpq, Sfr1, Sfrp4, Sfswap, Sft2d1, Sft2d2, Sfxn1, Sfxn2, Sfxn3

Transcription factor: Foxa2 (forkhead box A2)
